# AT4G27900 binding targets

Organism: Arabidopsis thaliana
Source: Plant Cistrome DAP-seq (O'Malley et al. 2016)
Assay: DAP-seq on native, methylated leaf genomic DNA
Peaks: 199
Target rule: peak summit from 1,000 bp upstream to 200 bp downstream of the gene start

Genes with a peak near their start (112):
ABCG25, ACHT4, AK-HSDH I, AOR, ARF11, ARLA1C, ASG2, ASG5, ASN3, AT1G02305, AT1G02813, AT1G02816, AT1G11210, AT1G14890, AT1G23205, AT1G23750, AT1G34770, AT1G60380, AT1G62370, AT1G66245, AT1G66250, AT2G01010, AT2G01020, AT2G01021, AT2G01023,
AT2G01610, AT2G08986, AT2G09388, AT2G17710, AT2G35470, AT2G35480, AT2G36090, AT2G46600, AT3G05545, AT3G22160, AT3G25410, AT3G41979, AT3G44050, AT3G46450, AT3G52330, AT3G53990, AT3G59290, AT3G62260, AT4G01180, AT4G02055, AT4G09649, AT4G14290, AT4G14300, AT4G22580, AT4G36648,
AT4G36660, AT4G40065, AT4G40070, AT5G07150, AT5G10650, AT5G24870, AT5G51300, AT5G51570, AT5G52550, AT5G52552, AT5G55840, AT5G63940, AT5G67488, ATG8F, ATPD, BT4, CARAB-AK-LYS, CMPG2, cPT1, CYCA1;1, CYCB1;4, DGD1, ECIP1, ECT3, EMB2261,
EMB2786, FAH1, GR-RBP3, GR-RBP6, GRF11, GRX480, GSA2, HAI2, HMGB4, HOG1, ICK5, KRP6, LGT9, MGP1, MIR156h, MYB3R-4, NIMIN-2, NRPB8A, PC-MYB1, PEX11C, POK2, POR C, PP2CA, PUB38, RID3,
ROPGEF1, RPL5B, RS2Z32, RS31a, SAHH2, SPP2, STOP1, STP7, SYP61, TIM44-1, TXR1, USP

Family: C2C2COlike
Product: CCT motif family protein
GEO sample: GSM1925161
